Phenotype: decreased iron-sulfur cluster binding
Species: Schizosaccharomyces pombe
Database: PomBase single-locus phenotype annotations
Description: A molecular function phenotype in which occurrence of iron-sulfur cluster binding by a gene product (usually a protein) in a mutant is decreased. The affected gene product may be encoded by the mutated gene, or by a different gene.
Identifier: FYPO:0005487
Synonyms: decreased iron-sulphur cluster binding; reduced iron-sulfur cluster binding
Parent terms: is a abnormal iron-sulfur cluster binding

Genes whose perturbation gives this phenotype (4):
- asp1 (inositol hexakisphosphate kinase/inositol pyrophosphate synthase): asp1-C868S (amino_acid_mutation, Not assayed or wild type, Enzyme assay data) PMID:26422458; asp1-C905S (amino_acid_mutation, Not assayed or wild type, Enzyme assay data) PMID:26422458; asp1-C663S (amino_acid_mutation, Not assayed or wild type, Enzyme assay data) PMID:26422458; 3 more
- fep1 (Fe-sensing transcription factor Fep1): fep1-N238,4CS (amino_acid_deletion_and_mutation, Not assayed or wild type, Substance quantification) PMID:27444384
- fra2 (iron-sensor Fra2): fra2-C29A (amino_acid_mutation, Not assayed or wild type, Enzyme assay data) PMID:37923140; fra2-H66A (amino_acid_mutation, Not assayed or wild type, Enzyme assay data) PMID:37923140; fra2-C29A,H66A (amino_acid_mutation, Not assayed or wild type, Enzyme assay data) PMID:37923140
- grx4 (CIA machinery monothiol glutaredoxin Grx4): grx4-C172S (amino_acid_mutation, Not assayed or wild type, Other) PMID:25806539
